microRNA set: GO0021889 olfactory bulb interneuron differentiation
Species: Mus musculus
Database: miEAA, miRWalk GO mature

microRNAs (5):
- mmu-miR-136-5p
- mmu-miR-17-5p
- mmu-miR-181a-5p
- mmu-miR-541-5p
- mmu-miR-7b-5p
